Organism: Homo sapiens
Source: Alliance of Genome Resources disease annotations
Evidence codes: IAGP association of genotype and phenotype

Associated genes (1):
- HCN4 (hyperpolarization activated cyclic nucleotide gated potassium channel 4): implicated, IAGP

Disease: Brugada syndrome 8
A Brugada syndrome that has material basis in heterozygous mutation in the HCN4 gene on chromosome 15q24.
Identifier: DOID:0110225
Synonyms: BRGDA8
Parent terms: is a Brugada syndrome
